Gene set: BIOCARTA_HCMV_PATHWAY
Species: Mus musculus
Database: MSigDB 2026.2.Mm, BioCarta pathways
Description: Human Cytomegalovirus and Map Kinase Pathways. To replicate in the host cell, viruses commandeer cellular signaling pathways. Cytomegalovirus (CMV) is a DNA virus with that is widespread in the population but usually causes disease only in immunocompromised individuals and is also a viral cause of birth defects. One of the actions of CMV in the host cell is to stimulate MAP kinase pathways. Both p38 and ERK kinases are activated by CMV infection through activation map kinase kinases and inhibition of phosphatases. One result of Map kinase activation by CMV is activation of transcription of viral genes, increasing the production of viral gene products. Both p38 and ERK kinases contribute to the activation of viral genes by cellular transcription factors acting through the viral UL4 promoter at upstream and basal transcription elements. Another target of prolonged p38 activation during infection is Rb, contributing to viral replication. Activation of MKK1 and MKK2 leads to Erk1 and Erk2 activation, and phosphorylation of downstream targets. The MEKK1 kinase regulates the immediate early promoter indirectly through downstream kinase signaling and perhaps more directly through activation of NF-kB. Map kinase pathways activated by CMV converge on increased transcription of viral genes and increased replication of the viral genome. Better understanding of the mechanisms involved in the interaction of CMV with cellular signaling machinery will provide improved ways to treat CMV-mediated disease.

Members (17):
Akt1, Map2k6, Pik3r1, Mapk1, Map2k3, Pik3cg, Creb1, Sp1, Rela, Mapk14, Nfkb1, Map2k1, Mapk3, Map3k1, Map2k2, Rb1, Pik3ca
